Organism: Homo sapiens
Source: Harmonizome dataset Pathway Commons Protein-Protein Interactions
Set type: interacting protein
Association: protein-protein associations from low-throughput or high-throughput protein-protein interaction data
Measurement: association by data aggregation

Genes (24):
- ACTB (actin beta)
- CBX5 (chromobox 5)
- CHAF1A (chromatin assembly factor 1 subunit A)
- CHAF1B (chromatin assembly factor 1 subunit B)
- CTBP1 (C-terminal binding protein 1)
- FBL (fibrillarin rRNA 2'-O-methyltransferase)
- HNRNPA3 (heterogeneous nuclear ribonucleoprotein A3)
- HSPA1B (heat shock protein family A (Hsp70) member 1B)
- MCM3 (minichromosome maintenance complex component 3)
- MNDA (myeloid cell nuclear differentiation antigen)
- NPM1 (nucleophosmin 1)
- POGZ (pogo transposable element derived with ZNF domain)
- PRMT5 (protein arginine methyltransferase 5)
- RIF1 (replication timing regulatory factor 1)
- SMARCA4 (SWI/SNF related BAF chromatin remodeling complex subunit ATPase 4)
- SP100 (SP100 nuclear body protein)
- SUPT6H (SPT6 homolog, histone chaperone and transcription elongation factor)
- TRIM28 (tripartite motif containing 28)
- TUBA1A (tubulin alpha 1a)
- TUBB (tubulin beta class I)
- UBA1 (ubiquitin like modifier activating enzyme 1)
- UBTF (upstream binding transcription factor)
- ZNF20 (zinc finger protein 20)
- ZNF25 (zinc finger protein 25)

Gene list: HEMGN
hemogen.  (NCBI Entrez Gene Database, 55363)
Link: http://www.ncbi.nlm.nih.gov/gene/55363
